Organism: Homo sapiens
Source: Harmonizome dataset Roadmap Epigenomics Histone Modification Site Profiles
Set type: histone modification site profile
Association: gene-histone modification site profile associations by modification of histone near gene in cell or tissue
Measurement: histone DNA-binding by ChIP-seq

Genes (2164):
GTPBP10, ESPL1, HEMK2, LOC642361, FEM1B, CENPS-CORT, FCF1, MIB1, LCMT2, YJU2, CXXC1P1, DCAF11, ADCK5, DSN1, CPOX, ACAA1, IP6K1, OXCT1, GEMIN8, CTNNBIP1, HDAC4, DUSP23, ENPP4, LRRC1, AHI1,
CD302, DDX12P, HERC6, MPP2, CRTC1, EXOC3-AS1, CDV3, RTL10, ACVR1C, ELP3, LOC284648, PAK1IP1, DUSP10, BMPR1B, KIAA0319, HAR1B, H2BC20P, GART, MAPK9, NUDT22, CTSC, GORASP1, CRELD2, MELTF-AS1, IRAK3,
CACUL1, NOC4L, ANKRD26, LYSMD1, PUM3, MAGEF1, ATP1A1-AS1, LOC100129361, CAPS2, MED28, HARS1, HMGCL, ANKMY2, CFAP210, CCDC9B, C11orf65, DDX11L2, LOC730101, COL25A1, MBOAT1, ATP6V1F, ELP6, KCTD18, NEO1, ORAI2,
ENKD1, NT5C3A, GLT8D2, LOC285626, NSMCE1, H4C8, PAN2, CEP72, ASH1L, ABCA5, AGFG2, LOC439994, ATG3, CLBA1, LRP10, CAND2, CCZ1B, BCKDHA, CH25H, AGBL3, DNAJB14, CARS1, ALKBH4, OIP5, TENT5C,
MSANTD3-TMEFF1, HOMEZ, MRPL24, C5orf63, JMJD7-PLA2G4B, AVPI1, GPR155, MIR4792, CD82, ZFTA, AOPEP, HADHA, IRAK4, DDX24, ABCC3, IFIT1, MIA2, ATF1, MCPH1, GMEB2, LAPTM4B, GINS2, MIR4519, FAM20C, FAT4,
IL1B, LOC441666, H2AC17, ATP6V1E1, MIR1292, KRAS, FLVCR2, ADAT3, COA7, MPP3, OPHN1, KDSR, CYP39A1, DHX8, ABL1, ATG4C, MORN2, CRAT, DNAJC3, MZT2B, NECAP1, DDX60, MCM5, MIR5047, NDUFA6,
CABYR, NIPA1, GPR75-ASB3, FANCF, NUSAP1, FAM114A2, GPRC5C, COPS9, FAM161A, FBXL5, NCAM2, HIP1, MRPL44, LOC339803, MRPS11, SLC33A2, MVD, NOP14-AS1, CDC14A, CCDC137, LETM1, EBPL, FAM66B, DOLPP1, NCAPH2,
MOCOS, OASL, MPHOSPH6, LOC100506895, LOC150776, LOC100128993, DYNLT3, HSD52, NAPRT, GPN3, ARMC1, HACD4, BLTP2, LOC344967, SLC71A3P, CTDNEP1, IMPACT, LRCH1, C2orf76, CENPS, FBXL19-AS1, E2F5, DTNBP1, ANKRD36B, GALNT11,
DUS1L, AHSA1, CCDC159, CLNS1A, C9orf85, SLC49A3, EOLA1, CPT1C, GUSBP2, OSR2, FAM234B, KIF6, CADPS2, BCCIP, AGBL2, ETNK2, MOCS1, CGRRF1, CYB5A, PAQR3, KATNAL2, COX7A2, ARPC3, ORC2, FCHO2,
EXT2, BDH2, BTN2A3P, CATSPERG, HPS1, ABHD11, DCTN3, FNDC4, APBB1, NEURL4, ATF5, AOX1, NALCN, NID1, OAF, NFX1, FMO4, IL17D, CSRP2, CETN2, CLN6, MRPL27, MTHFSD, CARD8-AS1, MCMDC2,
COQ10B, NLRP14, ASPSCR1, HSPH1, H2BC10, CFAP263, MAPKAPK5, METTL2B, ACSM3, LOC100133091, AMOT, FOXK2, MIR4651, NEDD8-MDP1, DAPK2, ANKRD40, HIVEP3, LRRC45, KCNQ5, ITPR1, ENPP1, CTR9, ADPRH, BIN1, E2F2,
ALDH6A1, FAM86C2P, MRPS27, LRBA, RTL6, NFXL1, MKS1, KYAT3, MTX2, CCDC184, AKAP5, FASN, JMJD4, OIP5-AS1, INGX, MIR152, AK7, CHCHD4, INCENP, NPAT, MDP1, CMAHP, DOK7, NKIRAS1, MIMS1,
NDRG3, ANKRD46, CYREN, MED6, DOCK7, MAF1, ATP5PB, CCDC89, GEMIN6, TEDC1, ANKRD31, FBXO4, CAT, ABCD2, AGTR1, APBB2, LPCAT3, ITM2C, MAK16, BRD3OS, APEX2, C19orf73, LRRC75B, ABHD14B, BICRAL,
EEF1A1, CERT1, JCAD, LCORL, GRPEL1, EFTUD2, NUP188, ARV1, DDX6, SLEAR, CMIP, NANP, KCNN4, DEGS1, MIRLET7F1, CIAO3, DDO, MRPS12, DDX49, JPT2, ARHGAP12, LOC100507053, PACRGL, HDAC6, CTDP1,
DBI, DAP, LINC02716, LOC100294362, FOXRED2, LOC283922, C14orf93, MRPS35, C1orf56, HENMT1, C1orf74, LYN, NUDT19, ADAMTS15, OXLD1, CCDC110, FLYWCH2, CYBA, NAA60, FKTN, ILF2, MSH3, LY6K, ATP5MC2, ISM1,
MSRA, BTN3A2, ADAMTS3, SMIM26, NDUFB2, FZD8, HES4, EPHB3, GDF11, COMMD6, MICU3, DDX59, GMPPB, NGLY1, COBLL1, MAGI3, NTHL1, CLN3, MIR4479, TOP6BL, CRELD1, AMZ2, CCDC134, ITGB3BP, BRSK2,
DNAH3, NDUFA7, NBEAL2, HHIPL1, MARVELD2, EEF1AKMT1, DCLK1, IFT22, MIR302B, CFAP126, MPP1, DEPDC5, FSAF1, LINC00240, AKR1B1, IMPDH2, DNAL1, SACK1B, H2BC17, MIR4687, ENOX2, ARL2, ERBB3, SPEN-AS1, CD46,
ATP8B2, MCCC1, GGT7, DNPH1, NIT1, ECT2L, DRAM1, AFG1L, MIS18A, CIAO2B, KBTBD6, LPIN3, FAHD2A, ATP5PF, NUP210L, CNDP2, OAS3, MOXD1, C8orf33, EHD3, MAP2, CAMK2G, GGACT, H4C15, DET1,
LARS2, KCND1, MED11, HS2ST1, LEPROTL1, DPYSL2, DHTKD1, CDK20, KBTBD7, ADGRF3, LOC100131496, DCDC1, FHIP1B, GPALPP1, CENPM, SIRAL1, EIF5A2, AKAP7, CDCP2, HACL2, MIR564, LRRC8E, NUDT18, LRPPRC, IPO9,
CCDC163, IL18, LOXL4, MCM3AP, ATP6V0D1, FAM156A, FANCG, ANKRD13D, CCDC169-SOHLH2, CXCL2, AREL1, GLTPD2, METAP2, DYM, CCDC62, CDPF1, DNAJC15, ATOSA, FAM220A, CDS1, H4C2, CCNO, KCTD15, CCDC146, DNAAF9,
NOL10, MTERF4, LOC648987, BCL10, FRS3, KIAA1755, NAV3, COA1, ACO1, ERMP1, IFI6, H2BC5, MIR330, BIVM, CNBP, DNAAF19, ALMS1, GTPBP4, DMXL1, ACP6, INSR, CRYL1, ARID4A, AFDN, EDEM2,
CIRBP, COX11, MICALL2, LOC389765, CORO2B, EVI2A, LIN9, KRABD1, C6orf52, ACTA2, MYBBP1A, ME1, ATXN7L1, BCAS2, FAM24B, ZNF473CR, KLHL2, NFKBIZ, KMO, DDX11, ACOX2, KIF14, HCG11, CTU1, LRRC8C,
OSGEPL1, IRS2, ADAM15, SPRING1, CHLSN, MIR4466, GPC2, HCN3, BDNF, BOLA3-DT, ALG14, MIR4482, MTMR12, MORN5, DNAI7, COMMD10, KY, FMO5, CLCC1, DALRD3, ANKRD49, EFCAB7, CENPA, ERCC6L2-AS1, NUCB1,
MRPL46, DCTPP1, KIF20B, DMXL2, DOCK9, CSTF2, MRPS23, ALG6, BSN, MFAP3L, MISO1, FES, HDAC1, LOC100289230, MLF1, MVB12B, GHDC, CREB3L1, CREB3L4, ISY1-RAB43, HDAC3, AP1B1, ATF6, EHHADH, CFAP299,
NDUFV1, EIF3I, CCDC121, C1orf162, CTDSPL, PAFAH1B3, ANG, OPA3, ARL1, PIMREG, MRPS31, HELLS, MRE11, GOLPH3L, ERCC2, CFAP43, ABL2, IMPA1, WHRN, MIR4426, GTF2H3, ODAD2, MIR4763, DNAJC17, GINS3,
LOC100128398, LOC339874, MRI1, KIF9, NAP1L3, MAPT, IL13RA1, CASTOR1, DPY19L2, RIPOR3, CHEK1, ALG8, AFG3L1P, LOC100287846, IMPDH1, CDCA7, MZT2A, MAST2, ELOF1, LINC02817, CCDC6, CPA4, DNAJC25-GNG10, CDT1, LOC100507501,
BST1, PRXL2B, DHRS7, NDUFAF2, FAM174C, EGFEM1P, MOAP1, NDUFA13, KIAA1328, ERO1B, COPS2, MCU, KRTCAP2, HPS4, ANKS6, ALG10, BMF, ATM, MIR4439, C8orf34, NIPAL3, BBS5, CAMTA1, MFN1, CCT5,
ESD, ODF2, ANP32B, OSBPL1A, JMJD7, HELZ2, C18orf54, ASF1A, ANKRD10, METAP1D, EMC6, KLHL3, HEXA, MATR3, ADAM32, LRIG1, ZNG1E, EMC7, GDAP2, ATG2B, CAPZA2, NDUFAF1, MIR4665, LOC100379224, CHPT1,
ANAPC7, GABPB1-IT1, FUNDC1, DDX28, MT1X, LOC100132352, MIRLET7B, FAM86EP, LOC100287015, ASCC1, RELCH, ANKS3, H2AC25, GPS1, ORC4, GLRB, LOC100499484, MIR3170, CXCL1, MICU2, NXF1, LOC100132356, H2AC16, METRN, EBP,
ACTR5, LOC283299, DORIP1, KAT5, PAMR1, CD99L2, CSNK1G1, DIAPH1, NEU1, RNF32-DT, GON7, IPMK, KIF21A, BBS7, DNAH14, OSBPL3, MITD1, ANAPC1, H6PD, HEXA-AS1, DENND11, APOM, GPKOW, NCK1, CEP19,
SPOUT1, ANO6, ORC3, DRC1, CCDC112, FBN2, COPS7A, ANKRD53, MED16, GSPT2, COL19A1, ABCB7, GBP1P1, KCND2, LRRC34, ETFRF1, IST1, CNTLN, KDM6B, OGFOD3, FBXO45, MIR933, NFRKB, GFRA1, BCKDHB,
ATXN7, OFD1, METTL18, MTA3, GPBP1L1, MPPE1, ADAMTS12, OGDH, NEK2, DHCR7, LOC728024, PABPC4L, PARP14, FLJ30679, BBS12, CUTC, CUL4A, CEP43, HDAC8, GAREM1, ARHGEF18, MRPS17, DAAM2, LONRF1, AP1M1,
NDUFA5, BRF1, NME5, DMPK, CIMIP6, FMC1, GBGT1, GLT8D1, FAM171A1, COLGALT1, DPH6, NHSL1, EBF2, NLK, FAM53B, CEP76, CCDC181, DAP3, GPR137B, BMS1P4, OMA1, CCDC83, CCDC124, N4BP2, GCC2,
OR2F2, IPPK, DHODH, MED31, FASTKD3, KLHL24, BOLA3, OSCP1, RBIS, DPP9, B9D2, NGDN, NRAS, COL16A1, NEURL2, GLO1, MCRIP1, NCAPH, FBXO22, METTL21A, HACD3, MIR639, HNRNPA1L2, CCDC7, CD58,
MIR3155A, IGFBP5, INTS2, BSN-DT, INPP4B, LIN52, LRRC58, ALG12, MSTO2P, MIR302A, ARHGAP5, EXOC3, CEP131, ARSD, AGA, RUSF1, EXOSC7, DXO, GIPC2, GMNC, CMC2, ARMC7, DPY30, GPR157, IPO13,
LOC284023, DOLK, ERICH1, ORC1, DNA2, E2F8, KLHL27, MOSPD2, LRRC28, KGD4, MARCHF2, DNAJC24, DELE1, GPR39, CREG1, EXO5, MMAA, DICER1, HPDL, ISOC2, ACAT2, CYB5R1, CLIP1, EEF2KMT, BCLAF1,
ANKRD39, HIRA, FAM161B, ADH5, AGPAT3, NEDD1, UQCC6, ANKFY1, MED29, DMAC2, ARHGEF39, NUMA1, TIMCC, MTMR9, CEP104, OST4, C4orf46, VMA22, DESI1, DKFZP586I1420, CALCRL, MLPH, CAPN10, MUTYH, EIF4B,
IDNK, ACER3, AARS1, C17orf75, ALG9, COMMD8, KIAA1143, CHAF1B, IFT88, GGPS1, CD274, CREBRF, ACBD4, ALDOA, AMDHD1, LRR1, DEAF1, ERICH6, KLF13, BRD8, OBSL1, GMPPA, LRWD1, CENATAC, CENPF,
MIR92B, ARL4A, NUP107, NEU3, FDXACB1, CNNM3, CROT, TMEM94, LINC00473, CEP162, PALM2AKAP2, OSTM1, LOC645513, HMG20B, FANCM, CYB561, TENT4A, LNX2, BCL9, COLEC11, PRDM10-DT, MICALL1, FRY, ARHGEF7, DTX3L,
C5orf52, AIMP1, C21orf91, NENF, GLRX3, CEP70, DHX35, C17orf107, ACAD8, METTL1, BATF3, FBH1, LYAR, WASHC2A, ABRAXAS1, E2F7, LRRC8B, CTSO, ACSL4, FGF14-IT1, LMBR1, KCNG1, CYB5D1, MIR4322, PRKN,
KIF13B, MINDY1, MICOS10-NBL1, MZT1, MAN2B2, LGALS8-AS1, LOC100288069, MRPL50, KRABD4, DAW1, MIR4774, FGGY, GTF3C1, CDC23, CDH24, GNPDA1, METTL3, HYKK, CCDC102A, ATP6AP2, NCBP2, LOC100288181, ADAMTSL4, CFI, OSBPL7,
FRMPD4, KLHL25, MRPS18A, COPE, LOC441242, LIMD1, BCAP31, FAM53A, KCNAB2, ING2, IL17RA, HLA-H, C17orf100, RTL8A, ERI3, BTBD8, HERC3, OLFML3, ATP2C1, RAMAC, FER1L5, FKBP15, NHLRC1, BTAF1, HSPA12A,
CNTROB, FAM216A, LOC728323, LOC286189, NOP14, NMT2, C1D, LLPH, DRC2, HPS5, NR3C2, CDO1, PAG1, MARF1, AKR1C1, IMMP1L, COL21A1, CREB1, HAUS5, ARRDC4, ATP5ME, ERCC3, MTIF3, EXOSC4, CYTH1,
ALDH5A1, CIRSR, ANKRD36, MVB12A, MIR4526, GIMAP2, MTNAP1, IFI27L1, DNAAF11, MBOAT2, CLCN5, COG5, CENPK, HEBP1, MRPL38, ABHD14A-ACY1, HDHD5-AS1, TMT1A, CDK5R1, KCTD2, IFTAP, LOC220729, GRIPAP1, EGLN3, CHCHD6,
FTCDNL1, CCDC122, SLC49A4, FAM162A, MFHAS1, MRPL55, KIAA1549, MIR3926-2, DDX51, LSM14B, ATG16L2, JAK1, CYP27A1, PAOX, MASTL, CCDC15, AQP11, CDC25A, C19orf47, APH1B, ACTL6A, C16orf95, MIR4741, CASP10, DST,
CFLAR-AS1, ARHGEF40, GSTM4, LIN7B, COX16, NCAPD2, MAGED1, EXOC2, GTF2E2, AKAP1, MIR3064, ERMAP, ATP6V0A1, DFFB, ACO2, VCF1, MAP4K3, FOXO4, MACROD1, EFCAB6, NUBP2, DDX10, ISG20L2, FPGT-TNNI3K, EIF2A,
MRPS5, MED20, NFKBID, ENDOG, ALG3, CFL1, MIR3926-1, CTNS, BLVRA, MYPOP, PAXX, BCO2, FRMD4B, DNAJC27-AS1, MIR4767, HIP1R, BCAS3, CPNE2, IKBKB, CCDC180, AADAT, TIMM29, MSTO1, CCDC144BP, MSMO1,
KNOP1, IFI27L2, DBT, BRPF3, HCG25, MKRN3, FANCL, AFTPH, GM2A, ITGA1, EPOP, IBA57, CCDC68, EPB41L5, CSTF2T, CANX, HMGCS1, H2BP1, MED7, DNAJC25, MICOS10, LTBP3, ARL2-SNX15, VPS26C, ELP5,
CC2D1A, MAP3K10, FIRRM, MIR3136, NR2F6, LNP1, ARMH4, ADCY6, LRRCC1, BBOF1, GATB, NEIL3, C4orf51, GOLGA3, DGKG, HEATR1, CLASP1, ORAI1, CEP135, DNAJC18, JAK3, CAPRIN2, AP5Z1, IFT172, CEP290,
LOC730102, GOLGB1, CFAP221, WASHC2C, KHDRBS3, DAGLA, ADNP, CHKB-CPT1B, GSDMD, GALM, ETF1, IRF7, NOL4L, MYORG, H2AZ2, GDPD5, LRTOMT, FAH, CXCL16, SVBP, NUDT12, ELMO2, MIR614, GRK6, HS1BP3,
FRAT1, CDK11A, ANKH, L2HGDH, CLYBL, NDE1, LDOC1, LRRN3, VIRMA, MPI, LOC100506990, MPV17, ACSL1, CYB5R2, COL23A1, RIDA, COX14, C22orf23, NCAPG, LOC100506023, FOXM1, IKBKG, ELP4, KNL1, ALKBH6,
BRPF1, BAD, ERP29, FGD6, CCDC69, CMTM8, PACS2, CDK7, LRPAP1, AXDND1, CCT2, HECTD2, LRIF1, MIR367, MBTPS2, HPF1, KLHDC9, GFOD2, NKX6-1, LPCAT4, GMPR2, CPNE8, NMI, IGFBP3, ENPEP,
MIPEP, CRYZ, WASHC5, NIPAL1, RUBCN, NSDHL, LOC100130950, IWS1, HSPE1, ARB2A, ATAD3A, MIR484, ISG15, NHLRC3, FAM24B-CUZD1, ARHGAP22, CEP126, NUCB2, CHCHD1, DGCR6, GPRASP3, KIF3A, CDK16, GRK3, COMMD1,
CBFA2T2, CDIPT, NECAB3, CCDC138, ERGIC3, HOXA5, FAF2, FBXW9, BIRC2, MAP2K7, BARX1, GSC, PAN3-AS1, BZW2, CFAP184, CABCOCO1, CEP41, LOC100506178, NME6, LZTFL1, GNAQ, AKTIP, CHMP1A, MTTP, ELL3,
HACD2, MIR4797, H3C10, MRPL4, NDUFA8, DOCK1, ABT1, P2RX4, MMAB, ECI1, CSF1R, CCDC22, MIPOL1, LRRC66, NLN, FLACC1, FBXO47, CCDC150, MREG, DIS3L2, LSG1, FDX2, EME1, MCCC2, ARHGEF28,
FAM149A, FN3KRP, FHOD3, BPHL, CHCHD5, FPGT, LOC81691, FAM151B, DECR1, AIP, DNAJC27, GMPR, CNKSR3, ATF6B, LRFN3, FBXO8, KIF18A, CDK2, NIPSNAP1, AMIGO3, LOC100287042, CFAP91, SGF29, AGPAT4, CSPG4,
MCRS1, CISH, C12orf43, MTIF2, C4orf36, ELMOD3, METTL26, IFIH1, ADAMTSL5, ALG11, CHIC1, FCRLA, FIBIN, HDHD2, AAMP, C9orf78, SLC67A2, CUEDC1, NIPBL, FAM76B, NOTCH1, CENPO, ACACA, MRPL32, GSTM2,
NDUFAF6, CMYA5, FAM229B, LIMA1, COQ3, AP4B1, MRPL54, DTX3, CCM2, EMD, BEX4, NSMCE2, CTNNBL1, EXOC7, C19orf48P, C9orf163, MN1, MAFG-AS1, ALG10B, JAM2, DHX29, KCTD13, NR2C2AP, HMGN4, NAA38,
HCAR1, DROSHA, ZNF875, METAP1, F3, HADHB, LRRIQ1, LOC642846, CASK, COQ9, ME2, MRPL9, METTL2A, GRK4, KRT8, GPR68, LOC100506472, CDKL2, MAGI2, LAMTOR2, MSANTD4, EEF1DP3, MYO9A, GPR107, FPGS,
MYO1D, NCK2, GNE, FBXW4, NUBPL, NUDT15, DYNC1H1, CINP, IZUMO1, DOT1L, CHST10, LOC100506469, MKNK1, H2BC21, NEIL2, NAAA, FECH, ITGB7, DOCK6, NCAPD3, MAP2K6, FMOD, HSD17B7P2, AP1AR, CRK,
EPHA4, EEIG2, AGTPBP1, CYRIA, AMER1, IRGQ, CZIB, LOC100134868, GIN1, OGFOD1, HECW2, GLRX, GSTO2, LOC285074, DIRAS3, TMEM250, MYH10, HOXB7, CMC1, ARHGAP11B, DEDD, FLT3LG, IFITM1, FAM86HP, CFAP418,
MIR583, CRISPLD1, ISY1, MIR4683, HIBADH, HTATIP2, CHERP, CUL2, E2F6, LOC100129034, ANKRD44, MED18, HARBI1, BIRC6, NLRP3, GIPR, EIF4ENIF1, GKAP1, LOC554223, BORA, GAN, ENDOV, NRGN, HCFC1, KIF15,
FUCA1, MYNN, NIPSNAP3A, AGK, LOC729506, ZNG1B, ANXA7, GGCX, MEAF6, ATF2, KCNK2, NKAP, CEP55, COIL, GATD3, CHFR, CHST14, ASB13, CIMIP5, FAM221B, NUDCD1, DUSP3, NPAS2, IKZF5, CHD8,
FXYD1, CIART, PJVK, MTRF1, PRORP, NEK5, NAB1, EIF2AK2, H2AC14, DCLRE1C, LOC100505715, FANCA, CD9, PEX39, TEDC2, CCDC167, NBR1, FRG1BP, NNT, ARHGAP26, CCT6A2P, LRGUK, HFM1, KTN1, ARID4B,
LAMTOR5, BRCA1, C19orf25, ANTKMT, CCDC13, MAN2C1, ARAP1, CGNL1, MSL3B, LOC389705, DEPDC1B, NPHP4, OXSM, NFU1, FTSJ1, DLL1, CDK19, LOC399815, FKBP10, NMRAL2P, LINC00482, LOC728743, ATG10, KDM7A, FRMD8,
CIPC, DHX38, ATE1, BANK1, COPB1, DHRS4, MIR4738, ESCO2, LYRM4, EFHC2, ABHD6, MIR302C, CCDC38, NPY1R, LOC100507156, OTUD4, IFIT5, IFT74, ASB16-AS1, EMC1, MYO5A, EIF3J, ADORA1, DNAJC14, DNM3,
KIF3C, MPC1, LRRC23, PAQR8, ACP2, DHX58, GNPDA2, MIR4497, MRPL20, LDAH, MACF1, EDEM3, DNAJC28, LTBP1, CCT4, GTF3C5, LINC00652, PALMD, GPRASP1, NAA80, MRPL1, MRPS18C, NT5C3B, ADCK1, ATP11A,
EMSY, FAM168B, AP4S1, COL13A1, GNPTG, FBXL18, MIR1204, FAM168A, NUDT17, CYP7B1, CHST2, DSCC1, BRIX1, INKA1, DHPS, CEP152, HSD17B11, CDK4, CRACR2A, METTL25, MRPL39, PAIP2B, INPP5F, LINC00235, GSTT1,
MFAP3, LINC02872, ARSA, CFAP44, CLDN23, ERBB2, ODC1, ASIC1, FHL2, CPAP, HSPA6, JADE2, KLHL12, KLHL18, MYO18A, C16orf46, EIF6, WASHC3, DHX36, CYRIB, NXT1, GUF1, ACBD6, MROH8, ABCC4,
ASXL1, PAFAH2, NCOR1, ENO4, NELFB, ICA1L, ADGRG6, ABCD1, ETS1, FAAP100, DNAH6, MOB4, CYTOR, LOC391322, CAPNS1, C1orf174, HAUS3, AKAP8, DCAF6, FERRY3, ANKRD28, MGC72080, ARHGAP18, ASB8, NFATC1,
MTAP, DEMA1, MYL6B, AKAP10, LENG1, TSLIG3C, GK, GPR162, HACD1, ACCS, CTSK, DHRS4L1, CCDC149, GPSM1, ALS2CL, ITGB3, FHIP1A, DIAPH3, ABHD14A, ATP5MC1, CEP89, MED23, FRK, MSC, ATG4B,
KIF23, LOC100288974, ALAS1, CASD1, NT5DC1, BAHD1, ECH1, H3C3, NOLC1, MIA3, ELAC2, MTRFR, DMAC2L, CCDC191, DNAAF8, NUP54, NEK4, MCUR1, NICN1, FXYD5, CIMAP1C, MCM4, LRRK2, DIS3, KIF26B,
CETP, CIAPIN1, NUFIP1, ABHD17B, MCM3, IRF3, FAM131A, C1R, CEP57L1, HELB, BGN, C1QTNF2, MAPKAPK5-AS1, CCDC39, BRWD1, INMT, MPZL3, LSM7, DGAT2, CCDC92, GSTP1, POGLUT2, HSPE1-MOB4, MTARC2, EGF,
GTF2E1, MTMR10, NPHP3-AS1, MMACHC, ACSM5, NSUN5, MTFR1L, MYCBP, NUDC, PARG, BUD31, MSH2, GRB2, C5orf22, NRF1, MLC1, CDA, ECE2, CFL1P1, NBAS, CDAN1, H2BC14, DYNLRB2, DCAF13, KIAA0586,
CRYBG1, GMDS, LRRTM2, NBPF3, KCTD7, MYLK-AS1, ESR2, AP2A1, OLA1, CLSTN1, CENPBD1P, IQCB1, MAPRE3, LOC100288846, OGG1, EPHX2, ATP8A1, GTF2IRD1, CHD6, LMF2, CEP44, GTSE1-DT, KIF3B, MIF4GD, MAU2,
NALF1, EREG, BNIP1, BRMS1L, ERLIN2, ARHGEF10, FBF1, NAGPA, MOB3C, NBPF1, IL7, MTX1, ALDH2, CIMAP1D, LGALSL, FUZ, CCDC28B, DONSON, DNAJC19, TRAPPC14, NRXN2, FBLN5, HDAC5, NDUFA1, KLHL22,
FHIT, FCSK, GOLT1B, ABRACL, GAS1, GUCD1, MRTFB, GOLM2, GNB1L, CLSTN3, MESP1, AFAP1L1, LCMT1, C1RL, MIR30D, MICU1, NUDT21, FERMT2, ARHGEF11, C9orf40, CNPY4, LOC643733, FOXN2, FZD5, HSPD1,
DDX50, LYST, CRIP2, HEATR6, ACTR6, MXD1, MAP7, FAM86FP, KPNA4, LAPTM5, MRPS15, NUDT16, NDUFA11, IDH3A, IRAK1BP1, CFAP20DC, MBLAC2, ERCC1, ABTB1, GPATCH4, GNPAT, NTPCR, MALT1, COQ5, C6orf120,
MTFR2, CEP83, LHPP, HMGB3, ABAT, AIG1, EMP3, MBD5, MRPS16, LOC100130987, RIGI, KICS2, DDX54, NKRF, ASXL2, IDH3G, CLCN7, EFHD1, EXPH5, MRPL41, C6orf118, KATNAL1, KIF7, AMACR, GREM2,
FBXO48, DCTN1, LMNTD1, KCNT2, CARD8, PUDP, MIR1181, EIF2AK3, DHRS13, GNPTAB, CCDC43, DYSF, BCAT2, LY6S-AS1, ABHD18, LRRC49, CCDC34, DRP2, LRRC20, PABPC1L, MEX3B, KRABD3, LOC728613, LOC100270746, FAM174A,
ORC6, CA5B, HECA, KIF27, NIPSNAP3B, ARSK, BLM, CEP57, C8orf48, KCNK1, NKX3-1, CAPN5, ACTR10, KIF20A, LOC286059, MAPDA, LOC728819, MXD3, NUDT7, NOC2L, AIDA, MX1, GPR75, CHKB, E2F1,
CSTF1, LRRK1, ADRA1B, LZIC, MRRF, HELQ, ERAL1, GAS2L3, HARS2, ITGB8, CHSY1, FEM1A, GUSBP4, ATG13, CCDC170, NUDT9, ERI2, ANKS1B, ABCG2, CCDC169, AMZ2P1, BROX, MTRR, CHM, CHCHD10,
DDX52, NR1H3, LIMK2, GALNS, CNP, NEDD8, CHAC2, INMT-MINDY4, NFKBIB, COMMD4, NSMCE4A, MBTPS1, VPS50, BBS9, INTS5, CFAP206, ANKRD27, MRPL12, MPV17L2, LRRIQ3, DSTYK, DGKE, FABP3, MAD1L1, FAM185A,
HEY1, EEF1AKMT3, INTS15, CENPV, NIPSNAP2, DUSP18, GOLGA8B, ATAD1, CRPPA, CBX7, HRAS, DHX57, CACHD1, ERAP1, CCDC157, CFDP1, LOC652276, GINM1, CDK11B, CENPH, DCLRE1B, LOC339529, MIR302D, ADAMTS7, MAST3,
GNL3L, LINC00111, SACK1H, MIR210, DOK1, CLPTM1L, GSE1, GUCY1B1, SANBR, EGOT, LINC00619, MICAL1, MCC, FARS2, IDUA, DCXR, CHDH, C12orf60, B4GALT6, CYP46A1, GOSR1, MIR636, LPGAT1, MRPL58, FAM171A2,
HTR7, JAGN1, ECD, AAGAB, REX1BD, MCM10, GHR, DNPEP, GPR173, DENND2C, FAM149B1, LOC646762, CCNQ, ENTPD5, MSANTD1, LOC728752, ISOC1, LRRC47, DCAF17, EPM2A, HAUS7, BABAM2, CACTIN-AS1, GTSE1, MTERF1,
MTHFD1, EMX2, PCOTH, KHDC1, CMSS1, CBX8, HDAC11, ZNG1C, B3GAT3, COX5B, AQP3, C20orf96, EIF2B1, HYAL3

Set: H3K9ac_Bone Marrow Derived Mesenchymal Stem Cell Cultured Cells
